INTS11 (integrator complex subunit 11) (part 5 of 10)
Homo sapiens, GTRD 20.06

Method: at least one ChIP-seq meta-cluster of the factor in the promoter, -1000 to +100 bp from the transcription start site

Bound genes, continued:
IGF2, SUMO4, ENSG00000258469, ARL6IP1, CPSF2, CHRNA5, HTR1D, HBG2, SFTPC, KRT18P67, SLC35B4, CPN1, LINC03050, ENSG00000236017, ENSG00000197670, INCA1, TMA7, ALPK1, KAT14, NKX6-2, ENSG00000283549, SNORA80B, LOC101929269, AL137027.1, AC110285.5,
AC087239.1, WWOX-AS1, TVP23CP1, IPO13, RPS18P14, CD44, TM4SF4, RRAGD, LMO7-AS1, CPEB3, ENSG00000237716, KDM2A, GRM2, MTAP, NPPA, TRIM14, AC005856.1, LOC124904671, ENSG00000258658, IER3IP1, RNU6-566P, ENSG00000279522, POGZ, CTDSP2, AC091212.1,
RN7SL817P, ENSG00000254762, AC091965.1, TBX21, ZFP91, ITGB1-DT, KIF3A, PIK3R4, ZNF778-DT, PCOLCE, SLC27A5, NAA38, CDC14B, ABHD14A, NUFIP2, ENSG00000280035, UBE2F, CDC5L, ENSG00000267239, MUC13, ZNF684, CYS1, LINC02869, HS3ST5, AC093484.2,
LINC02482, DEK, B3GNT7, ENSG00000262728, ARFGAP3, YJU2B, TBC1D3P7, CLDN14-AS1, KRTAP5-14P, MYO7B, GPR63, ZNF25, MXI1, IKZF5, AC110058.1, PLEKHH1, ZNF441, ZNF444, KRR1, ZNF573, CDH6, G0S2, BTBD18, OBSCN, AC044849.1,
NSMCE1, SCN2A, GJD2, SAV1, GDPD4, AC011445.2, PKNOX1, FXYD4, TMEM232, IFT43, CD69, ENSG00000216307, TBATA, ENSG00000231188, ENSG00000230022, AC009309.1, AVIL, MYPN, LINC02166, MAGEC1, FBXO4, GALC, GLIPR1L2, NINJ2, XKR5,
ENSG00000224452, AP4M1, LOC791091, TRIM6-TRIM34, MIR4521, ENSG00000234323, AC125611.3, BCORL1, ENSG00000269025, BCAT2, GMFB, RPS29P6, MINDY1, IFITM3, PSMA4, TEKT1, OR1N2, SMURF2, LINC01315, AC008700.1, ENSG00000224465, SLC25A1P5, NPAS3, LOC105374088, ENSG00000249790,
RABL6, ENSG00000219926, ENSG00000259557, MIR187, KRT8, EIF2S3, VHL, CBR1, RN7SKP186, FMR1-AS1, ENSG00000231356, GLI4, ENSG00000258605, ENSG00000228953, CD99L2, PSMD14, BACE1, SFPQ, TIMM17B, WASHC2FP, PNMA8B, DACT2, RAB6A, AL137246.2, ENSG00000255585,
KPNA3, MAP3K5, MARS2, DCAF7, PRKAR1A, CD5, AC108102.1, ENSG00000225978, AP003774.1, ENSG00000238165, ENSG00000223398, HLF, ALOX15, FBXO30, AC009509.2, SNRPD2, ENSG00000278991, TIMM17A, DDX21, RTN4R, AC069234.2, ENSG00000254670, ABHD14B, LOC317727, CHAD,
FBN2, RPL22, RNF103, RAD50, UGGT1, AC136618.1, APOBEC3A, LINC02984, OLR1, IRF1, RPRD1A, ENSG00000241723, ST20, EPHB3, ENSG00000279520, MIR4696, LOC124901197, SIRT7, HAND2-AS1, ENSG00000226933, SH2D3C, MBOAT2, TMEM231, ARMCX2, KITLG,
ENSG00000235988, ENSG00000283686, TXNDC17, TMEM92, AQP9, KRT16P1, FAM240C, CREG2, OSBPL11, ITPR1, RASGRF1, HECTD4, DHX57, KBTBD8, SNED1, NUDT4, CYP3A137P, MPPED2, MRPS28, RACGAP1, RNVU1-28, ENSG00000256028, SLC12A1, CHST10, GLYATL2,
ENSG00000231655, TMEM132A, IP6K2, ENSG00000266441, EPIST, PRXL2C, APLP1, PRKAA1, ENSG00000254553, ENSG00000255734, FNDC3B, RASSF1, DAAM1, ENSG00000257921, KAT2B, MIR150, RIC8B, PSMB10, AL670729.2, AC009950.1, LOXL3, SGSH, CTSL, ENSG00000256968, ENSG00000259161,
THRA, ANKRD20A18P, ZNF574, AL118522.1, CISD3, AL359636.2, SIGLEC11, RPS23P5, SLC24A4, MAJIN, TCP1, TMEM223, LAMC1, CARMIL1, CDCA7, DDX18, TMEM67, ENSG00000230079, MIF4GD, AP003068.1, MIR4261, LOC124900237, LOC101927708, SPR, RNU1-1,
ENSG00000230104, SLCO4A1-AS1, TRAC, TUBA8, JPT2, DPH1, ENSG00000232121, B4GALT3, UBTD2, MAFB, ENSG00000283485, ENSG00000273433, PRKX, CC2D1B, USP7, MSH3, AL034548.1, DBIL5P, ING4, CNKSR1, PSEN2, MRPS24, AHCY, GTF2B, AC010185.1,
AC027601.3, PAQR4, MIR7976, ENSG00000258082, ZNF385D, WDR53P1, USP9X, SLC60A2, C4orf33, ZNF500, ENSG00000214549, REST, MSH2, RNF208, UBXN8, ENSG00000256500, NQO1, AC004471.1, SRGAP2C, S100A10, NR1D1, LOC124900372, RPS27P30, ENSG00000236244, IGHD7-27,
CHRNA7, ENSG00000279602, RNU6ATAC29P, AC005625.1, MIR4513, CAPZA1, POLR1HASP, ALKAL1, ENSG00000214269, ARPC2, ENSG00000263809, KCNH5, CA5B, OR7M1P, LCE3A, AC090099.1, CTNND1, AC106732.1, VPS39, PTPMT1, HARS1, DHRS7B, LATS2, AC100871.2, DCDC2C,
MIR6859-1, IMPA2, Z95114.4, IAPP, LPAR3, FHP1, ENSG00000248751, AC010719.1, CALB2, FOXJ3, ENSG00000259380, RPL31P46, VEZT, DMWD, MGAT4D, VPS29, UTRN, MACROH2A1, RAB3IP-DT, NSMCE4A, KIFAP3, POLR3GL, AC016542.1, ENSG00000169093, ENSG00000215802,
OSER1-DT, PET117, UMAD1, DRG1, SLC39A13, ENSG00000214330, ECHDC1, PTS, ACOXL, CANT1, SMIM36, ITGB1BP1, AC006111.3, MT-ND3, CEND1, SF3A2, C1QTNF4, MRPL57P7, AC114803.1, MFAP2, NUCB1-AS1, ENSG00000261717, SLC25A52, MEGF6, ENSG00000237836,
ENSG00000234688, LINC02204, EIF1, PSMB11, ENSG00000250385, IGFBP5, SLC26A11, CTNNAL1, ENSG00000263096, MTMR14, ZMAT2, AC080129.1, PDPK1, TIMM50, KLF3, HOMER3, GSDMA, FGF5, AC239799.1, RAB11FIP2, PCYT1B, NSUN3, CD99, ZNF891, ABCC2,
KLK13, PATJ, ENSG00000146521, AL132712.1, ENSG00000283084, SEC61G-DT, ENSG00000263620, ENSG00000253553, LINC01270, MT-TR, ENSG00000266155, AC125613.1, ENSG00000220666, MIA2-AS1, MCAT, AC079178.1, ARMCX5-GPRASP2, NBR1, COTL1, ARSD, DAZAP1, LINC02202, ENSG00000232175, RTP4, PEF1,
RAB11FIP4, MAPT-IT1, RAG2, ENSG00000205716, GALNT8, AC007656.2, ENSG00000230769, SDHAF4, CCZ1B, ENSG00000275801, ENSG00000251405, ARRDC2, LOC101929488, LOC101929538, PDCD6IP, ENSG00000279066, PCDHA8, ATXN7L3B, RFWD3, MIR3147, AL138885.2, BNIP2, MTATP6P9, SLC1A2-AS2, CALD1,
CLDN4, PSMD2P1, SLC35A4, CNNM4, FIS1, LMTK2, ENSG00000214289, URAHP, ZNF296, ENSG00000270919, GTF3C6, RN7SL346P, ZBTB7B, ZSCAN1, ANKHD1, AC119677.1, MYADM, ATL3, PRPF18, KCNJ10, TTC39B, MIR4659A, MIR6860, AC136698.1, CHIT1,
CDKN2B-AS1, CRYBB2P1, NRDC, ENSG00000261776, RN7SKP114, IFT70A, RFK, BACH2, LOC102723305, PSMC5, ANGPTL8, DUSP16, MAPK14, CACNG5, LRRC4, PIGM, PLEKHM2, LOC105369147, ENSG00000260992, ENSG00000283208, ARHGEF16, ZNF155, EPHA10, LINC01757, KBTBD13,
ENSG00000279340, AC025038.1, U47924.2, CEACAM16, SNTG2, RS1, RN7SL172P, PHF24, ENSG00000280116, OPHN1, CTPS2, MRPL15, ANXA8, ARHGAP31, MED22, ZBTB17, ACAP2, NBR2, ZNF487, GTF2IP4, ENSG00000240761, RAD51AP2, GYG1, CCDC198, CHMP2B,
CEP41, PLPP3, UQCC5, LOC105371993, ENSG00000254610, TRIM40, ENSG00000254518, AC137590.1, CCDC192, ZNF768, ENSG00000246323, GADD45B, PLEKHB1, AC011815.2, AC126755.3, UCKL1, ENSG00000215105, DRD2, AL160408.4, GPX7, INSIG1-DT, SHISAL1, ENSG00000278752, TMC4, SNORD115-1,
TM4SF18-AS1, ENSG00000260889, RPL36AL, AC006270.1, ENSG00000240652, PFKL, AC010595.1, GNAL, TBC1D22B, PUS1, CXorf38, SNORA16A, ENSG00000253702, FAM241B, ENSG00000224092, ENSG00000273154, AL357033.1, OAT, MIR486-2, AL136982.7, ENSG00000241690, ENSG00000279862, CPOX, ENSG00000271474, ENSG00000273674,
LINC02226, HEBP2, CHCHD6, ENSG00000236710, CHMP1A, APOBEC3H, MMP11, PNKP, ZBED4, C18orf32, TMCC1-DT, AC004801.3, TRHDE, GJC3, LDLRAD3, APAF1, FGFR2, MAST3, TRAJ58, ENSG00000280167, LGALS9C, ENSG00000218198, RNF213, PLK1, PHYHIP,
CHD6, LCTL, ENSG00000177776, ENSG00000235084, RASAL2, GRHPR, AP5S1, NENFP1, CACNA2D3, SCAANT1, SERPINB9, CPT2, ENSG00000214821, RPS6KB1, OTUB1, CROCC, TWF2, OTUD5, SAT2, CYRIB, CHMP4A, LINC02068, BRD3OS, HSPD1P12, STT3A-AS1,
MFGE8, CCDC28A, SERINC5, AC005703.4, ADGRA1, AP4E1, PNRC1-DT, WNT9A, GRIP2, ALDH2, ENSG00000224277, ENSG00000232909, LINC01558, NIPBL, ENSG00000253320, RAB30-DT, GJB3, LINC00659, MIR4422HG, ABCB9, AC113133.1, ALG1L1P, GLIS1, TRPM6, ENSG00000238049,
AC022182.1, KCNA1, C6orf47, AC018552.3, HNRNPA1P23, ENSG00000250890, MTUS1, PDE3A, RN7SL140P, ENSG00000230300, SERBP1, POGK, AL162400.1, LGMN, ENSG00000261017, ADD3-AS1, PRR29, SLC26A1, AC005954.2, FAM133A, ENSG00000259580, RPS2P6, AC243773.1, ENSG00000272724, ZFP28,
MIAT, LRFN4, DLG4, AC026336.3, ZNF780A, LOC124900228, GPBP1L1, NXNL2, ITGBL1, APEX1, H3-3B, ZKSCAN2-DT, C19orf48P, ENSG00000233313, RPL7P17, ENSG00000271680, RGS18, LRCH1, ENSG00000267140, PROKR2, AC068724.1, ENSG00000267129, FUT8, AC027307.1, USB1,
AL732314.4, ANKRD7, NGLY1, ENSG00000279599, ENSG00000279827, TLR9, ENSG00000255968, RNA5SP283, COX6B1, SCAF11, ENSG00000231920, ZNF542P, HS1BP3, MIER3, AC137630.3, NTF4, AL513523.3, TEX30, PVALEF, ZNF236, AC008738.6, APOL3, CACNA1A, IL11RA, SLC35E1,
LOC124902769, DBR1, ENSG00000233547, TMEM255B, EXOSC9, MYO1B, PIERCE2, ENSG00000245958, ARSF, DEPDC5, NBPF11, AC011257.1, IFT46, ACER2, LINC02324, SMU1, ENSG00000269139, ABCA2, AASDHPPT, FGF20, ELOC, ENSG00000232912, PPCDC, ITIH5, SCUBE2,
RN7SL812P, ENSG00000279117, AL162151.1, AL022724.2, AC090983.1, LCAT, VDAC2P4, THY1, ZNF628, ENSG00000273179, DNAJC14, ENSG00000237557, PRSS56, RB1-DT, RAB1A, ASGR1, CCND2, ENSG00000224751, PUS10, AMIGO2, AK9, GGCX, SH3GL2, LINC02210, KRTCAP3,
MOSPD1, B3GAT1, RPL7P1, ENSG00000257359, TAFA5, LAIR1, BCDIN3D-AS1, RPS25P7, ENSG00000230289, TRAJ7, SF3B2, SVIL, ENSG00000248796, DHDDS, LINC02194, ENSG00000197582, PACS1, KDM1B, AL139099.4, STAR, RBM33-DT, ANKRD6, AC010326.3, LOC102724135, ENSG00000267048,
ZNF2, IPCEF1, MIR4479, CIBAR2, TMOD3, LRRC32-AS1, AL139035.1, NOXA1, ENSG00000223669, RCN3, GOPC, FBXW4, CASC18, CEP57, CACNA2D4, ENSG00000273171, PRKD3-DT, MTNR1B, PDZD9, PMP2, LINC00513, ZNF225-AS1, ENSG00000279379, CXCL3, TMED1,
FAM171A1, MC3R, RNU6-274P, MIR3196, GTF2H4, SUPT16H, AC073657.1, MTX3, KLF2-DT, LINC00881, PRR23B, MAMDC2, RPL41, KLHL5, KLHL27, MT-TL1, LINC01551, RASSF7, GRK2, CIB1, ACO2, APPL1, SEPTIN5, STEAP1B-AS1, SNORD41,
DDA1, ANOS1, DOP1B, ENSG00000227080, XPO1, AUTS2, USP39, RRN3P4, VIM, KIF23-AS1, HLX-AS1, MIR4494, ENSG00000271918, BMPR1B, AL162430.2, LINC00939, HAX1, CAMSAP1, SLC28A2-AS1, ENSG00000226427, INPP5A, SNORD102, ATF5, SYNPO, CDH23-AS1,
ANK1, CASP1, FSTL1, ENSG00000237653, XRN2, ACTN4, ENSG00000219507, H2AC25, MON2, ENSG00000223799, GJB7, Z93241.1, GXYLT2, CETN1, AP005271.1, ENSG00000223511, ENSG00000273249, STEAP4, PTPN9, LINC00605, TNNC2, GPR137C, IRGC, F2RL3, LIPT2,
PLEKHH3, CDC34, BCCIP, TRIM9, MAN1A2, LOC105371574, MIR4727, RNU6-1305P, RNA5SP393, BBS5, AL161896.1, RPL35AP17, THBD, FBXO7, RPL19P14, RPL23AP82, NEIL1, SERPINB1, ENSG00000261691, HLCS-AS1, LINC02175, CDKL4, AL021707.1, FSIP1, LINC01115,
LOC105370993, ENSG00000241721, TRPV4, LINC02396, AC010735.2, RNU1-129P, ENSG00000264093, AC004754.1, RPL26P29, GLCCI1, ENSG00000277971, ADAMTS19, PROK2, HERC2, ENSG00000230097, MTMR2, BUD13-DT, TTC14, KDELR1, ENSG00000213409, AC012313.9, RPL5, OMA1, ENSG00000269037, SNW1,
HFM1, DDB2, CYP2R1, TYMS, AGTPBP1, CLDN23, RAN, RNVU1-26, ITPKA, NDP, C3AR1, ACRP1, MRPL54, KRT15, ENSG00000229742, KCNK5, AC131212.1, ENSG00000249673, GTF2H3, AF038458.2, LOC124904767, ELMOD2, ENSG00000278905, RPL12P37, DLX3,
SHANK2-AS1, LINC00339, EIF3K, C5orf47, ARPP21, PSMD2, SNORD23, ENSG00000276538, DUOX1, SH3PXD2A, ENSG00000250629, C5orf34, LINC00592, NR2F2, TRAF2, ENSG00000277269, RNA5SP289, MIR1244-4, ENSG00000254984, ENSG00000262495, LINC00853, RPL10P15, ENSG00000236008, AC048383.1, H4C1,
MED28-DT, ISCA2, ENSG00000281501, ACKR5, ENSG00000279256, C5orf63, TPST2, SSR2, SREK1, LOC124905069, TBCEL, RNA5SP158, MIR4287, CYTH1, FAM47E, SNAP25-AS1, FLOT2, GSG1L2, IGHD1-1, LINC01484, RPL13AP6, AL390856.1, TRIM39, PFKFB4, ENSG00000278995,
AL137802.1, ENSG00000258311, RNU6-231P, AL358472.3, FAM27C, RIOX2, ENSG00000112541, CATIP-AS1, ENSG00000259003, EGFL6, ENSG00000271711, CHERP, ENSG00000274259, CTIF, TSC22D2, BACE2, SMN2, ASB6, SNX17, TBC1D10B, ADHFE1, AL158825.2, HES4, RFC4, TMEM35B,
AP000350.5, F7, ALKBH3-AS1, OCRL, H2BC20P, ICE2, PCOTH, AL691403.2, PNPLA7, LSM10, ENSG00000249947, GCNT1, POPDC1, BMP7, RPAP1, H2BC17, MRM1, SDAD1, LPCAT2, EDA, FAM169A, ENSG00000244371, WNK4, AC126696.1, ENSG00000177337,
NFIB, PWP1, TADA2A, POPDC3, ENSG00000188459, ENSG00000243679, Z99774.1, CFAP97D2, PQBP1, RNU4ATAC5P, TAB3, RPS15AP30, HERC2P9, CORO7-PAM16, PRDM11, ENSG00000216412, FASN, ENSG00000279031, NACC2, PSKH2, GNPDA1, KCTD21, DHX30, GLTPD2, PRDX4,
MEX3B, RPS6KA5, RBM15B, ZNF195, FLCN, ZBTB22, ENSG00000226054, TEDC2-AS1, LOC124905258, PCDHGA6, ENSG00000260870, SPATA6L, KAT5, ENSG00000230914, FLVCR2, SMIM15, SLC45A4, ENSG00000237276, LINC00486, CAMTA2, ENSG00000258072, ENSG00000196096, DEPDC7, BBIP1, AC134682.1,
HMGCS1, PHF12, BLK, UQCC1, SETBP1, MARCHF4, DKKL1, UBFD1, NPHS1, ZFAT, ENSG00000282836, JAM3, PSMA5, EXD2, TOM1L2, ZCCHC8, LMAN2L, IL20, ENSG00000180385, ENSG00000233457, CALB1, DHODH, IDH3A, ENSG00000228432, OFD1,
ZNF583, ZNF747, ZNHIT2, ZNF585B, ZNF605, RDX, PXDC1, ENSG00000275942, CFAP52, LOC124904544, UBE3A, WRAP53, C11orf24, ENSG00000278922, ENSG00000274491, PLS1, AL583852.1, AC008753.2, AGPS, ANKLE1, MIR657, GALM, RSKR, LIAT1, AC015712.1,
DIPK2B, SUDS3, MIR6819, THOC5, RNASET2, TH2LCRR, ZNF507, PRPF6, PRDM16-DT, PDZD7, CRIPT, CYP19A1, NDFIP2, FKBP4P6, CYP2W1, ATR, SLC49A3, ZNF582-DT, PPP1R2C, TUBB8P1, MIR4323, PSME2, CDCP2, RPL15P18, JPH2,
FBXO41, PTPRCAP, U2AF1, TMEM63C, MMADHC, PIGA, BSCL2, AAGAB, ARHGAP24, ENSG00000250417, TBC1D15, GDI2, LOC124903629, BCL2, ENSG00000234041, ENSG00000165121, OSBPL3, CPPED1, DPY19L3, SREK1IP1, EMD, MAN1A1, CCBE1, LINC01806, GFOD3P,
SNORD35A, MIR193BHG, FOXM1, RPGR, ADRA1B, BRAF, FAM120C, RGS7, ULBP2, ENSG00000229390, PRDM14, ATAD5, GCLM, ENSG00000240063, KNOP1, GGH, KCND3, RHO, TEN1, TRDD3, ZNF281, NSUN4, LINC01204, PPFIA1, DMTF1,
RPS2P40, RERG, ANXA5, QDPR, ENSG00000247324, IRX1, PTOV1-AS1, FBXW7, CPNE5, SLC71A2, CFAP97, DNAJB14, LINC02756, AP002358.1, SSTR5, TMEM230, MSANTD4, ENSG00000244513, ADRB1, RPL18AP16, DOK7, FAAP24, SAYSD1, ELMOD1, TMED5,
TGFB3, ENSG00000261130, IGF2BP2, ANKRD42-DT, PLK3, AP001172.2, IDE, PLEKHA1, CD84, CDH18, DNTTIP1, CENPN, EIF5A, PRR27, UBA3, SAP30BP, H2AJ, MASTL, ENSG00000255642, LRP3, SPIB, NDP-AS1, PBX4, ALDH1L1-AS2, CEMIP2,
ENSG00000278864, ERICH1, MIR648, GABARAPL2, FBXO15, ENSG00000228702, AC131391.1, AP000842.1, HOXC9, CNTFR-AS1, ENSG00000272994, FBXO10, NQO2, GNB3, FOXF2-DT, AC098850.2, DDN-AS1, TAL1, GOLGA8A, UBXN7-AS1, S1PR4, CPB1, PSMG3, ENSG00000268750, ENSG00000229616,
ARG2, SYTL3, CD302, PDCD2L, ENSG00000272154, MARVELD1, MRPS14, ZBED3, ENSG00000278929, URM1, AL590302.1, AC005899.5, COQ4, ERI1, PROC, MCTS1, ALG9, ENSG00000265574, MPO, ZNF292, BEST2, CD46P1, FAM151B, ENDOD1, ENSG00000243479,
SNORD6, KRCC1, SLC31A2, LINC00662, CLSTN3, ENSG00000267417, PUF60, ENSG00000280069, ZNF852, ENSG00000274547, HSPA14, AOX2P, MIR6749, P2RY12, LOC100132834, LINC02239, ANXA13, STON1-GTF2A1L, DCLRE1A, SHOX2, CD300LD-AS1, RHEBL1, CIZ1, N4BP2L2, U62317.1,
RNU2-6P, LINC01692, BPGM, KLHL12, BLTP1, EIF3D, ENSG00000262670, CEP83, YWHAB, GPR146, ENSG00000278948, RNF40, BAG3, SHISA7, ENSG00000255872, KDM5C, PRELID1P1, PER1, YJEFN3, ENSG00000225981, CRTC3-AS1, KDELR3, PPM1K-DT, ATP6V0A2, MIP,
ANKRD31, LINC01819, MAP4K2, ENSG00000222438, ANKHD1-EIF4EBP3, CCDC178, LINC02037, LINC00863, DACT3, RN7SL743P, TMEM151A, LOC283299, HSPA4L, ENSG00000261522, LONRF3, AC010327.5, LOC100287243, NDUFB9, LOC105374796, LINC00847, FGD2, USP13, ENSG00000279521, EVA1B, NRDE2,
CCDC92B, DNAJB5, EGFL8, CDC42P1, TADA2B, EXOC6, ARMC6, AL161729.1, AGAP1, LOC105379350, MAPKAPK5P1, LOC400026, PPP1R15A, RBP1, BLVRBP1, ZNF84-DT, RALYL, MIR1244-3, ENSG00000260350, ENSG00000264538, CLDN3, ENSG00000281348, LOC100128362, CABP4, AC106895.1,
RBM47, SYAP1, ENSG00000224807, ANAPC1, ATP5PB, AL137009.1, OXNAD1, ZNF594-DT, SNAPC3, BCOR, RPL34P1, AL049780.1, TLR6, FO704657.1, SDHB, CT70, UCHL1-DT, RPS7P1, KLK6, ENSG00000170919, ENSG00000254013, ENSG00000236972, TMEM60, QNG1, ENSG00000234636,
MIR196A2, ATP12A, AC010168.2, ENSG00000235522, PRECSIT, SREBF1, PADI2, SH3TC1, LINC00467, GTF3C3, SELENON, ESCO1, OR52B4, ALDH3A1, FLRT2, AFF4-DT, HDAC7, CACFD1, RPL7P50, AC074194.1, DNPEP, C2CD2, SMG8, ENSG00000225345, ENSG00000226965,
INPP1, UTP3, RN7SL290P, NGEF, ADGRE3, WIPF2, AC005332.4, TMEM219, TFEB, AC121757.1, CETN3, AGFG1, ENSG00000220583, ENSG00000262445, ENSG00000250166, ZNF324B, KDM3B, ENSG00000260537, CLDN12, ENSG00000231468, ENSG00000234535, MIR6765, ENSG00000273812, GPR20, ENSG00000257773,
STAG3L1, AC093620.1, NPB, CCDC89, ZNF227, HOXD3, CTSB, CR559946.2, TRAM2, POLR1F, AC005753.1, RUNDC1, PLAT, ENSG00000242613, HSPA13, PMS2CL, ZNF888, SMCR5, SCLT1, TMF1, COX6CP18, LINC01607, TGIF2-RAB5IF, ARHGAP30, LMBR1L,
KRT8P3, ENSG00000224063, FAM193A, AL732314.6, DDX60L, MIR7160, RNU4-63P, RFC5, PMVK, LINC00028, WDSUB1, PLXNB3, KIAA1217, SCAPER, FBXO34-AS1, SOBP, EFNA1, YEATS2, DYNC1H1, SNORD27, MINDY4, KRT8P11, TRIM66, SNRPF, SF3B1,
NDUFA6, TBX18, PDIA4, GLRX3, SYK, AJ003147.1, AC008735.4, PTPRG-AS1, EMILIN1, FXYD6, FRY, PTEN, HSDL2, MUC5AC, ZNF83, OR1D2, SH3RF2, PARVG, LOC124901582, KRT18P62, TRBJ2-3, RTBDN-AS1, ENSG00000235438, DNAJC4, ZNF214,
DSP-AS1, NXF1, SNHG19, LOC101929270, AVP, SETDB1, DNAAF4-CCPG1, CFAP276, MIR101-1, PLOD3, VARS1, ADAMTS1, ENSG00000234477, HTR5A, SNAPC1, AGBL1, ENSG00000279933, LINC02709, TIAF1, PLEKHN1, INPP5F, ENSG00000233098, C9, AC006249.1, SEPTIN7,
DNAL4, AC118755.2, PANK3, RINT1, ENSG00000236900, GADD45A, PILRB, AL352979.2, ENSG00000270503, GARRE1, ENSG00000172014, ENSG00000259288, CYP2G1P, ENSG00000232559, CCDC63, PDCD2, DPM1, USO1, KDM7A-DT, NMRK2, FSTL3, SH3TC2-DT, ENSG00000224463, GTPBP8, CEMP1,
SLC22A23, FLRT3, AC009119.2, PXK, CBY1, BIN3, AC016831.1, ENSG00000259316, FAM53A, ACTN2, LINC02889, CCAR2, AC103952.1, ENSG00000151067, TADA1, HSPB3, LSR, MARS1, ZNF488, PRDM4-AS1, AC068385.1, ENSG00000227014, PCSK9, DEDD, RLIM,
ENSG00000230155, ANKRD2, MIR760, DIPK1B, INO80E, IL17RE, CYBRD1, CCDC146, PAFAH1B1, ABCC10, LOC105371559, PARD6A, AC245884.1, ECD, TBC1D12, FGF11, MDS2, TNIK, NPAS1, GDF9, VKORC1L1, ENSG00000254680, PCSK6-AS1, LOC124905119, AGPAT1,
MYH8, ENSG00000266959, MPRIP, LOC124903750, FAM86EP, AC009720.1, PPCS, CHD1L, SSB, LOC124906002, PSMC2, MPDU1-AS1, ENSG00000270321, ELAVL4, SMIM10, ENSG00000234928, IGLV6-57, ENSG00000226445, BMS1, TOMM20P2, OGDHL, INHBA-AS1, HTR1A, KLHDC8A, MXD1,
ENSG00000278380, ZNF232-AS1, BAZ2A, TEKTIP1, RBM24, PEX1, DDX46, ZNF442, ENSG00000228158, RNU6-9, THEM6, FIBP, IER3, LOC107987282, SEL1L2, AC022167.2, GMEB2, RPS13P8, CD163L1, ITFG2, NFKBIA, GFM1, LLPH-DT, NNAT, GLS,
ENSG00000236807, ENSG00000261439, SPRY3, AC090589.2, PRKAR1B, SHCBP1L, APPBP2, MIR3131, KANSL1-AS1, RNU6-143P, ENSG00000272772, ZFP82, UBL5, ENSG00000233383, STX7, C10orf88B, SLC2A12, TMEM191C, ENSG00000270393, AC006511.4, ENSG00000223473, OFD1P17, KDSR, TKTL1, RCE1,
ENSG00000274086, LINC02722, CAPS2, FBXL15, PLEKHG3, B4GALNT1, GSX1, AC096920.1, ENSG00000230715, LINC01419, KIF18A, TDRD9, ISOC2, LOC100130357, ENSG00000238045, TMEM52, ENSG00000260233, SSH2, SNORA57, IHO1, CFL2, AACS, APRT, MTNAP1, TRMT13,
ENSG00000236869, CHRNA6, RGS22, MIR3667HG, ENSG00000234026, ENSG00000279549, AP000345.2, PPP2R3C, POLR2M, EIF2S3B, RNVU1-14, BAG5, ZC3H12A, MSANTD1, ZNF611, ENSG00000237008, ENSG00000237863, PYGO2, TMEM205, ENSG00000186743, ENSG00000262879, CDK2, SLITRK4, CXCL12, AL360014.1,
ST3GAL2, ENSG00000256100, ENSG00000226964, LOC124901048, CEP57L1, TUBG1, DTD1, MIR219A1, SREBF2, SYNGAP1, CCNB1IP1, RNU6-544P, COXFA4, ENSG00000265916, GLRX2, NDUFC1, LINC00857, CDCP1, SLC35F2, NHSL1, SIRAL1, ENSG00000257830, ENSG00000179101, ENSG00000274748, RBM17,
AC008667.3, SLC7A5P1, ENSG00000270889, INTS4, NBPF1, ENSG00000259753, ZNF20, ENSG00000251209, ZNF696, FNTB, AC023794.5, ANKFN1, LOC105372295, ENSG00000260382, MCRS1, FCRLB, RHBDD1, ANKRD44-AS1, RNU1-8P, SZRD1, VTRNA2-1, SEMA4B, RNA5SP493, VAC14, EBI3,
SNX31, AL161645.1, ENSG00000259589, FRA10AC1, ENSG00000204053, ZNF230, OR7G3, ENSG00000213724, ALDH7A1, ENSG00000279992, ENSG00000234062, LINC02348, SLC7A5-AS1, AC072039.2, OVOL2, SZT2, ENSG00000280311, NRBP2, LINC01111, RFX5, SLC60A1, THSD7A, ENSG00000255725, CLP1, RPS6KA2,
ADAMTS17, HPS1, FAM47B, SARS2, AC034229.3, LY6L, SLC25A31, SNORA4, PODXL, ATP6V1B1-AS1, ENSG00000279143, HCCS, CIRBP-AS1, PCGF6, PHGDH, ENSG00000254897, TMUB2, STEAP2-AS1, FN3K, ARL3, ENSG00000272710, LINC01133, MIB1, ID3, RBBP9,
GTSE1, ENSG00000203363, ENSG00000276897, ABCF1, ZCWPW1, ENSG00000224535, C20orf141, AC064836.3, NFYC, ENSG00000267416, STK32A, AC006504.7, F3, ENSG00000275559, ENSG00000223508, PDCL2, AL353152.1, AC007326.2, SNX19, ENSG00000279711, DNAAF6, FARSA-AS1, GPR17, PEBP1, HSBP1,
AIFM1, AC128709.3, SNORA44, SLC38A2-AS1, MBD3L1, CTSC, MX1, SLC2A14, ZFR, AC106886.3, ADORA2B, EYA4, NEURL1B, AC097358.2, ENSG00000278638, JAZF1, ENSG00000214646, EIF2AK3-DT, EPS8, MIR769, B4GALT1-AS1, ENSG00000270257, UBE2G2, UQCR11, SNORD60,
NFE2, UACA, LDLRAP1, SH2D5, CD300E, SUN2, TRIM56, CACNA1F, CRYBG2, TMEM160, AC092720.1, ENSG00000267002, LEMD1, PKN2, MIR548O, PRAME, NRXN3, ECH1, GLI3, AL161785.3, AC011472.3, KCNA3, AP001972.4, PYGL, ENSG00000237126,
ENSG00000280530, ENSG00000223723, CCDC159, WDR86-AS1, PASK, STAG1, ZNF407, APOL6, ELAC1, DESI1, ENSG00000214145, EVC, TMEM143, MTCO2P17, LINC02532, FDFT1, ERLEC1, ENSG00000259799, AL451085.1, ANTXR2, LIMK2, LHFPL6, RNU6-1039P, PRNCR1, LINC01738,
ENSG00000278945, LINC02617, ATP5MG, PALLD, MIR3163, ENSG00000256159, DEXI, LRRC75A, AL450468.1, POLRMTP2, AC127496.3, PPP6R3, ENSG00000272476, PNCK, ENSG00000272410, RNF169, MSANTD3-TMEFF1, FAM229A, DUX4L37, ENSG00000213228, PPM1M, CCDC88C-DT, AC242426.2, PON3, ENSG00000253227,
MMS19, ENSG00000237978, RNA5SP432, ZNF765, CSNK1E, DYNC1LI2-DT, ZNF226, SHOC1, ERVH48-1, ENSG00000234159, MCRIP2, IRF7, LINC02210-CRHR1, AL513185.1, U3, SLFN13, TMEM209, LINC02724, ERFE, YIF1B, C1orf162, EIF2B3, PITHD1, ENSG00000229338, PPP1R3D,
ACY3, ASF1B, MIR3074, ENSG00000205534, RN7SL614P, ETNK1, RNF103-CHMP3, AC127024.5, ENSG00000269800, TBXAS1, UICLM, RPS6P21, LOC124904585, OBSCN-AS1, LOC105374308, ENSG00000235861, CCDC120, KRTDAP, SLC2A1, BCAN, SLC38A10, SLC37A3, EHMT1, EFCAB10, GSG1L,
PMF1, WWTR1-AS1, LY6E, SPRYD4, PKM, ENSG00000225870, RPS26P21, SPX, ENSG00000274836, AL591845.1, MYO18A, C5orf15, PBLD, AP005432.2, AP004609.1, AATF, ZSCAN32, INTS9, RAB42, PDK3, ZNF865, OLFM2, ENSG00000279430, SRF, AC026401.1,
AL445248.1, SLC16A7, XKR8, CLIC5, ENSG00000234699, NUDT3, CYP2U1, LINC01513, GUK1, OLFM1, ENSG00000231265, LY6H, POC1B-GALNT4, CEP15, IL3RA, FOXP1, KDM4A, MCM6, ENSG00000231884, MROH6, ENSG00000185960, ENSG00000269181, SCARNA17, HIRIP3, FAM32A,
ENSG00000253330, ENSG00000279935, PAOX, PKP4, NXPH3, LOC100129844, DRD4, MIR5696, AL365436.2, DENND1B, CTDNEP1, ESD, WBP2, ENSG00000281741, ENSG00000253917, COL11A2, TSHZ1, RN7SL608P, SCARB2, HSD17B11, LINC00533, LGSN, CCDC28B, KCNC2, COLEC12,
SIN3B, AC106799.1, DCTN4, ENSG00000279071, FCHO1, SLC37A2, RAMP2, SHQ1, RASA4B, SLC25A53, UBQLN2, RN7SL299P, TLX1NB, ENSG00000251467, PRSS48, KRT78, MEI1, ZNF414, RPL36P12, SLC35A5, AC010641.1, BICRAL, RNF215, MIR873, GFI1B,
BCL2L14, ENSG00000281311, PMPCA, ADAM5, DGKZ, GPS1, MIR4428, TWF1, CLIC4, SLCO4A1, MCEMP1, EPM2A, CCNQ, KIF1C, ARL8B, DPEP1, OR2C1, KRT16P6, MIR2117HG, GRN, TTC23L-AS1, RNF168, ICAM5, MRGPRX4, GDPD5,
NPIPB8, ENSG00000229435, GAB2, KRT13, CYP27B1, TIMP2, PDCD7, GLRA3, LPCAT1, FGF19, CDSN, RNVU1-18, MXRA7, LOC105372143, MCM8-AS1, CEACAM1, CIMIP1, CCNYL6, ENSG00000259088, HEPHL1, EXO1, BNIP3, HOXA3, ENSG00000279422, ENSG00000253915,
MIR941-1, MIR574, CSF2RB, LOC283038, GASK1B-AS1, H2AC6, ENSG00000233905, DCUN1D2, OR1AB1P, ENSG00000243766, AL583722.2, FAM86HP, NOP35P1, LCMT2, MYL6B, ZNF557, RNU2-32P, LETMD1, ZC3H8, FLJ33534, KLHL6-AS1, TRIM68, ELOA3D, RASSF3, MIR3677,
CLEC1A, CLYBL, AP000547.3, ENSG00000274167, ENSG00000267475, ENSG00000226419, RTEL1-TNFRSF6B, LOC105377203, ENSG00000271784, TIGD3, RPL28, ZNF571, RRP8, GGACT, MELTF, LIF, NRXN1-DT, USP11, LOC730338, PGPEP1, ARL2, PRDM9, WWP1, PGD, KIF20A,
LOC124900242, H2BC15, LINC02614, ENSG00000241353, NFIB-AS1, PGBD2, TNFRSF1A, AL358472.4, CAV3, TMEM183A, ADAMTS7P3, PAX3, SLC19A2, LYST, ENSG00000278966, GARNL3, ENSG00000203761, LINC00943, AC009065.3, MRPL57, DLK2, ENSG00000226701, P2RX7, ENSG00000232259, FGFR1,
SLC9A7, AL683887.1, ASL, MMS22L, RCBTB1, MIR32, UBR3, ENSG00000244541, DNAJB12, CYP24A1, HAPLN2, DHX38, THBS2, AC233992.1, Y_RNA, LOC105371899, SLC45A1, LINC01770, PEX5L, DDX39A, ENSG00000204652, RNU6-409P, FEM1B, RTRAF, AL133304.3,
ENSG00000269303, ZNF776, ENSG00000254855, ENSG00000225712, RTKN, CTRB2, PPAN, PRDM6-AS1, MRPL42, ENSG00000235010, SAMD12, RNU6-1266P, FADS2, PLBD2, FSD1, BCRP2, RIPPLY3, SEPTIN7P6, ENSG00000262304, DHX34, RECK, FTH1P10, KCNK7, AC122710.1, INTS7,
MYO9B, RIMS3, ZNF510, ZNF426, AC040977.1, VCF1, RNU6-1111P, MYO5C, ENSG00000279446, MROH8, ENSG00000227540, AC020651.1, ITGB2-AS1, ASAH1, SHOC2, DEAF1, SNHG33, NBPF26, COMMD7, FOSL2, CYP1B1, DRAM1, RGS14, MTARC2, ENSG00000260159,
NKX2-3, PALM3, RNF32, ENSG00000270808, ENSG00000249679, CASC2, RPS9P3, MARCHF2, JADE1, C16orf86, TSPAN12, SLC30A3, ST6GALNAC3, RN7SL569P, ENSG00000213025, ENSG00000213386, HSPA4, VPS25, ENSG00000251744, TTC39C, PHLDB2, ELOVL7, SLC17A7, FN1, MIR320A,
SSTR4, MIR615, RAB36, AP001107.6, LINC01664, ENSG00000226465, RMDN2, SNHG8, NOX4, ENSG00000224637, GSPT2, NREP, RPP21, YY2, ENSG00000280053, MAP2K6, AC137834.2, ENSG00000249465, ERAP1, ZDHHC24, CBX3P2, ENSG00000268107, ENSG00000277830, FNBP4, RN7SL622P,
AC009779.5, H3C12, EFNA2, LINC02684, TTC7B, HLA-A, ENSG00000259560, USE1, ENSG00000274915, KRT86, PCDHB3, MIR4754, ZNF608, AL355803.1, FGD1, HMGN3-AS1, RP9P, TXNDC11, SFI1, GALNS, HNMT, ZDHHC5, KCNQ2, RNA5SP412, TPRA1,
CDCA8, CCDC74A, SGK2, FSBP, AVPR2, AC026461.3, ENSG00000235021, NUDT21, CEP72, HENMT1, PITPNB, CCDC183, ENSG00000260443, ENSG00000274520, CCNDBP1, RPL21P86, RPL17-C18orf32, COQ10A, GNB1L, MIR3188, AC120024.1, SYCP1, NEUROG1, LOC107984807, FBH1,
IGHMBP2, PCED1B-AS1, ENSG00000228816, LOC101928295, LINC00665, ZNF250, NENFP3, DNAJC27, CCL3L3, MTND4P6, VAMP1, GPALPP1, U2AF1L4, NUP35, PCMTD2, TMEM186, NUTM1, AC242988.1, NAB2, TGFB1I1, ENSG00000255122, NCDN, ADARB2-AS1, TMEM164, IMPDH1,
PAIP2, OTUD6B, AC011498.3, SUOX, SRFBP1, AC068205.2, CEBPA, OR52B2, MTHFS, PHLDB3, AL031432.3, LRRFIP2, WDR5B, TLN2, FAM78B, SLC9A1, ASS1, RUFY1, POLL, FBXO33, ST8SIA5, RN7SKP175, LOC100506271, MKI67, TIPE2,
DONSON, RPS15P5, EIF2AK1P1, ENSG00000182257, DNAJB6P8, AC024619.1, VPS51, EFCAB6, ZDHHC11B, AL157871.2, DPP6, MYT1L, WASF3, ATP8B1, BMP4, ENSG00000239280, CCDC77, ZNF429, LINC03052, ENSG00000261303, AGBL5-AS1, AL161729.2, TTC23L, RNA5SP20, C11orf58
